Organism: Homo sapiens
Source: Enrichr library Orphanet Augmented 2021
Set type: genes associated with a disease
Resource: http://www.orphadata.org/

Genes (101):
RASSF8, CHST3, MTCL2, COL12A1, FERMT2, KIRREL1, TBC1D16, TBC1D9, SPRED1, DPYSL3, RASAL2, LAMB1, CTIF, CAMSAP2, ZC3H12C, TEAD1, CDC42BPB, SPIRE1, CTTNBP2NL, RAPH1, ADAM9, CRIM1, DDAH1, SCRN1, FMNL2,
KIF1B, UNC13B, LAMB2, ATP2A2, EGFR, BMPR2, AFF4, STARD13, RUSC2, PSD3, SH3PXD2B, FAT4, CYFIP1, OCRL, MTCL1, DYNC1LI2, CTNND1, TLN2, NUAK1, ANKRD50, TMEM132A, ARHGAP35, ABL2, WDFY3, ITSN1,
MAP4, ARHGAP21, COL4A2, ARHGEF12, CDC42BPA, ADCY6, CLIC4, DAB2IP, SEPTIN10, PLXNB2, ASAP2, AMOTL2, ENAH, PTPRG, ERC1, SPTAN1, DCLK2, APBB2, FKBP9, PALLD, AHNAK2, TJP1, ITGAV, ROBO1, SH3BP4,
MPRIP, NAV2, FARP1, ZNF697, APP, HDLBP, PPFIBP1, PTPN21, FAT1, TRIO, DOCK7, ARHGEF17, DYNC1H1, DOCK1, SYDE1, ZNF112, RND3, KIF13A, RBFOX2, LAMC1, TANC1, DST, AKAP12, SH3RF1, RAI14,
NDST1

Gene list: Micrognathia-recurrent infections-behavioral abnormalities-mild intellectual disability syndrome ORPHA:476126
